Organism: Homo sapiens
Source: DisGeNET, all sources
Class: Disease or Syndrome

Score 0.1 to 0.3 (1):
CEBPB

Score below 0.1, mostly text-mined (7):
- IFNA1 (interferon alpha 1)
- IFNA13 (interferon alpha 13)
- IFI16 (interferon gamma inducible protein 16)
- IFNAR1 (interferon alpha and beta receptor subunit 1)
- PIWIL1 (piwi like RNA-mediated gene silencing 1)
- SCPEP1 (serine carboxypeptidase 1)
- PIWIL4 (piwi like RNA-mediated gene silencing 4)

Disease: Arbovirus Infections
UMLS: C0003723
